Organism: Homo sapiens
Source: GTRD 20.06 (part 3 of 5)
Method: at least one ChIP-seq meta-cluster of the factor in the promoter, -1000 to +100 bp from the transcription start site

Bound genes, continued:
ZNF143, SHPRH, HEXIM1, ANKHD1, CHRD, TRMT112, ADGRA2, ALPP, FGD6, SLC66A1LP, MPC2, MT-TC, CAGE1, RAB11FIP4, DLD, MDM4, CHEK2, XRN2, KDM7A-DT, LSM8, LINC02202, BASP1-AS1, EOLA2-DT, MYLK, SDC4,
TAF12, TMLHE, FMC1, RNA5SP351, SOX15, SLBP, AC009126.1, SRGAP2C, USP49, WDSUB1, DNAI1, SNORD48, TOB1-AS1, CCSER1, ARL4D, MYBPHL, ABHD17B, KLHL4, RBFOX3, STK35, KLC1, CYFIP2, LINC00682, HDAC7, FBXL15,
PHACTR3, DHRS7B, AC007493.2, DXO, ENSG00000272762, UROD, GTF3C2-AS2, KLK7, LIMK1, MEFV, TOP3B, BRINP3, NPAS3, EMILIN1, NOC4L, ARFIP2, NDUFC2, GUCY2C, SLC16A3, SARAF, TLE5, ZNF436, CEP170B, NIFK-AS1, KIF21A,
MAP3K3, CD72, QPRT, AATF, GLRX2, MFSD1, COG1, CRHR1, WDR11-DT, DYSF, PPP2R1A, SPTBN1, AC124067.2, ZNF260, LACTB2-AS1, GPR101, FBXO41, NEURL1, GPBP1, WDR5, SLC44A3, PRKAA1, Y_RNA, AC018761.2, TJP1,
CFAP144, TRIM47, ENSG00000272273, NOL4, SLC16A13, ENSG00000255339, SIK2, ITK, CENPS, PFKM, EDEM2, SRSF3, WNK4, API5, MYCBP, OSGEPL1-AS1, AC009163.7, AP000640.1, ZDHHC15, LINC00106, RPL37AP9, HHIP, ME1, USP53, YIPF7,
GORASP1, SNX19, COL7A1, MORN2, BLTP3B, ISX, NUCLEOLIN, RAI14, TIPARP, DVL2, AC011773.1, FYN, AC026954.3, GATA6, NTM, LINC02777, PRKACB, F2RL2, MAP3K21, TCERG1, UBE2Q2, LIN52, FUBP1, PDZRN3, ZNF8-ERVK3-1,
ATP6V1G1, RAB4B, RDM1P5, PNN, SSR1P2, PBLD, ITGAL, ENSG00000280265, SPTB, ABCB6, TIMM22, KBTBD11, ENSG00000260526, STX1B, RPRD2, SLC13A4, ENSG00000225511, RANBP9, ENSG00000282527, TMPO, HTR3B, ST7L, CBX4, NR3C2, ENSG00000242390,
WDR25, MCRS1, MTIF2, LINC03065, AL162311.3, MBD6, SEMA4A, LMX1B, KRT7, NAA80, RMDN2, LOC389602, ZNF511, STARD13, FOXD1, TMEM91, PDGFRA, P2RX6, NDUFB2, GNAI1, FZR1, ZNF766, DPH5-DT, LOC101927344, HES4,
NRAV, ADAMTS15, AC025262.1, HERPUD2, ENSG00000235159, SNIP1, ZDHHC17, CCDC33, CCDC74BP1, ENSG00000256196, SMIM26, RDH13, CIAO2B, AL117335.1, ENSG00000257921, LONRF2, H3-3B, KCTD6, IGF2BP3, DDX51, ENSG00000271335, SLC35A4, PPFIA4, TIMM50, ENSG00000241146,
AUNIP, SMPD1, SETD9, CCDC148, ITGB5, SENP8, FJX1, ZNF461, ZNF875, TTBK1, TESMIN, GABRA5, RABEP1, SHC3, PRAG1, ENSG00000225173, NOL8, ZYX, SP3, ENSG00000273345, C16orf95, SRGAP1, ENSG00000262583, IMP4, PHF11,
TMEM170A, BFSP1, AC007029.1, UBE3D, SNORD1C, MYBPC1, ENSG00000233825, CDC40, RHOG, PCDH7, CFAP74, TIMM13, JAKMIP1-DT, TMEM145, MCM7, AC009118.2, ZSCAN21, PPARGC1B, FLT4, ARL4A, GAS6, EME2, IER2, SLC47A2, LRFN4,
PKN2, SENP6, SLC39A13, OTUD6B-AS1, CCDC175, WSCD1, AC124067.4, ADPRM, DEAF1, SNORA21, AP003119.3, AL137856.1, ENSG00000228293, ENSG00000215838, TMBIM1, STIMATE, RDH10-AS1, CYP2R1, PAMR1, ENSG00000227398, GZF1, LRP6, GTF2A1, AC017100.1, LTBR,
UBXN2A, AC011511.3, AL023803.3, CHFR, TAF1A-AS1, SHISA5, SQLE, ENSG00000278050, CDK12, KDF1, AP3B2, ZNF805, TYW2, GMIP, C1orf74, SNAP29, DCAF17, TSN, UTP25, ZBTB9, LYPLAL1-DT, DYNLL2-DT, PTBP3, SLC44A4, TGFBR3L,
TVP23B, NFKBIB, MGAT1, PCNA, GATA6-AS1, H3C7, USP27X, CSGALNACT1, ARHGEF11, ZNF770, MAP4K3, MZT1, CUL9, ENSG00000154874, GPATCH3, ENSG00000279886, ROBO3, RN7SL688P, BET1L, MIR3189, TAF1B, APBA2, ENSG00000250343, LINC01011, PTAFR,
PDS5B, MIR1249, AP001107.3, MARCHF6, MASTL, SF3B2, ENSG00000228144, RN7SKP193, MIR3912, MANSC1, POLR2I, NEK5, THRB, PHF1, ENSG00000256044, IL15, FFAR4, ATP6V0B, RPS27, LY6G5C, RFX5-AS1, ZNF439, AL353732.1, AC012313.9, PHTF1,
CDC20-DT, DRG2, SLC12A8, TWSG1-DT, ENSG00000196951, ENSG00000231207, CSNK2B, ENSG00000251484, ENSG00000226853, FAM111A-DT, LINC01600, AC021016.3, BCCIP, ATRAID, ADRB1, ENSG00000260729, SRRT, AC004471.1, FBXO16, NACAD, LPGAT1-AS1, ENSG00000231566, METTL3, STRA6, SSPN,
AL357033.3, AC087392.5, CIT, LIAT1, ENSG00000251458, PNP, RNPEP, AC010969.1, CDH24, SRFBP1, IRF2BP2, TRPV3, OR1X5P, SLC22A16, ADAM19, ENSG00000269749, ENSG00000255900, UBE2G2, RRP15, CHDH, SOCS7, DHX16, HPS3, IPO9, PLEKHH3,
SCARNA16, CCDC163, MIR1302-5, ZFR, DTL, MIR6860, RPP38, NQO1, ARL1, SYVN1, ENSG00000272645, MAPK12, APOBEC3B, TET1, SNHG20, GUCD1, RELN, ZNF623, CHST12, U2SURP-AS1, ENSG00000226864, ATP5MF, PAXBP1-AS1, CLK2, ZNF878,
NUCB1, AC018358.1, ANTKMT, DNAJC25, CASTOR3P, PIGV, ARMH4, GAS5, HERC3, WNT10A, DBNDD2, RPL7L1, HTR3A, TM4SF19, CLEC2D, CCDC59, POGZ, SALL2, IL17RA, MARCHF9, RSRC1, ENSG00000255121, MAN1A2, LRRC17, CDR2,
ZNF491, PRRG1, SCAND1, SACK1B, ZBTB12, ENSG00000228327, USP13, CORO6, MGC16275, KIAA0040, HYAL3, TMT1B, PAIP2, CCDC192, ENSG00000248161, NACA, DCLRE1C, IDH2, RAB5B, ENSG00000245694, SLC52A3, PCDHB16, AC103724.3, MISP3, H2AC20,
EHD2, SBF2-AS1, ENSG00000235410, MRPS10, NDST4, YTHDF2, LEMD3, CAMK2N2, S100A3, TUB, GLDC, HIRA, USP30, ELOC, USP51, CEACAM19, RHOB, POLI, LANCL1, INPP4B, GALNT4, PRKAG1, NSG2, KLHL2, TMEM242,
POU2F1, CFL1, ZNF516-AS1, ASB9, LGR4, PLXND1, UBXN10-AS1, RCC1, AC099314.1, AC015911.2, POMT1, SNORD1B, KANSL1, NR0B2, VPS37B, ENSG00000223815, PCIF1, MIEF1, AC145285.3, CAMKMT, DPAGT1, HEATR5B, BASP1, ENSG00000230658, ZCCHC17,
DENND1B, DCLRE1B, RPS19, PWP1, RPS29, LOC100507250, PDCD2L, HNRNPH2, KIF5C, ABHD2, BIN1, BRCC3, CELF2, ENSG00000230021, CREB3L2, SERTAD2, UNC80, AC023790.2, GRAMD2B, FBXO33, MIR4664, RNF122, CASC11, LINC01513, EEF1A1P23,
ENSG00000263585, CHRNA5, SGSM1, EPHX1, DBIL5P, LOC100996437, SMIM10L2B, AL157413.1, PRPF38A, EVA1C, TBX1, NENF, ASS1, ZNF425, SNORD118, ANKRD34B, UBAP1, PARN, RFC3, GEMIN5, EIF3G, STK11, RB1, ENSG00000262587, EHBP1,
LINC01089, JAM3, PCDHB5, GATAD1, MIR34B, LENG9, NUDT3, EML3, NAA35, RNF43, ALG11, NUDCD1, TBC1D31, SLIT3, TMEM134, TFAM, GOLGB1, GPR157, VPS72, QPCTL, SAFB2, BMPR1B, MEF2D, ATXN2, MIR3936HG,
PPIP5K2, SYNCRIP, MAGOH, NPTN, TRAF3IP2, EPDR1, ENSG00000279908, ATP6V1F, TNR, ZNF85, GPR137, AC092067.1, CTTNBP2, ENSG00000281039, THEM6, INO80, ENSG00000230952, RPA2, CNTFR, SLC38A2, PDE2A, ENSG00000269954, ASB6, AMN1-AS1, LOC105373888,
ELOF1, CYCS, MACF1, PDCD7, MAPDA, FBXO31, PACSIN1, R3HDM4, TMEM161B-DT, SH3BGRL, TMEM94, LINC01503, AMPH, ENSG00000226386, SLC27A1, LINC02739, ENSG00000280734, GTF2IP12, RYR2, ENSG00000271938, DCBLD2, PNKP, KANSL1-AS1, MKRN3, ZNF121,
AC243571.2, FBF1, FEZF1, ENSG00000238164, ZSWIM1, CCR10, KCTD2, FAM156A, ELL, SLC39A4, TERF2, NKX6-1, CCDC106, CDC37L1-DT, PHYHIP, MTLN, DNAJA1, TUBA1A, AMIGO2, PTPN1, AP004609.1, SLC18B1, STUM, PCBP1, STYXL1,
RNF6, CCNB3, C11orf71, NAF1, RTN4IP1, TCTA, UBE3B, NQO1-DT, NBAS, ATP8A1, DOCK11, CAB39, LRRC27, DNAJC3-DT, AL451085.1, HRH2, CFAP54, TMEM102, GAR1-DT, AC074050.2, RASSF1-AS1, SNAP47, POLR3A, ZNF652-AS1, RAB25,
YME1L1P2, SNORD46, ENSG00000273129, MARVELD1, NCKAP5, DDAH2, FANCA, CAP2, UBL7, TKFC, GATB, AC090115.1, EBAG9, GFI1B, OVCA2, SLC71A2, LINC01411, RNU6ATAC, HLA-DRA, CD300LG, ENSG00000255517, CHAF1B, ENSG00000257818, ENSG00000270084, MEGF11,
PLAC9, AL928654.2, ENSG00000224032, ARHGEF26-AS1, AL031710.2, C8orf82, ENSG00000251298, UBFD1, MYLIP, MRTFB, PGP, EXOSC1, ENSG00000233313, GALM, NOX5, COMMD8, SUPT4H1, MEF2C, ATF7-NPFF, RBFOX2, STIP1, RPL17, TRIM29, CEP170, LRRC37A11P,
TTC7A, CIB4, HOTAIRM1, EEF1A2, NBEA, GSS, NKX3-2, GNG3, YPEL3-DT, LOC101927495, SNRNP40, PTP4A2, CLTA, KIF3A, RAP2A, TMEM161B, ZNF582, TXNRD1, CHEK1, BAG5, PLEKHF2, TMC7, HYPK, CCDC74B, RN7SL736P,
ERCC3, NFE2, KCNK1, H1-9P, S100A1, ZFP64, TBL1XR1, APC2, SPATS2L, IFT52, CYBRD1, PLD6, TSEN2, ATG2A, CTDNEP1, CHI3L2, COX6B2, RGS20, ZNF669, TPD52, TSPYL2, VTRNA1-1, ZNF446, BCL9, ELOVL5,
CREBL2, ABAT, RPS17, TPM2, PSMB7, USP6NL-AS1, PATL1-DT, GALE, ITPK1, CCT3, TMEM63B, DERL1, SAXO2, MORF4L1, SRD5A3-AS1, NBN, ADGRG6, LOC105370947, ENSG00000243300, SLC25A12, TNFRSF10A, IAH1, RNF19B, CD63-AS1, ENSG00000228624,
CPVL, PAPOLA, TTK, CA14, TMEM87B, ENSG00000224978, ZNF583, FAM124A, HAS2, PRRC2C, NOL11, PCSK1N, CLSTN1, EMC10, LRP11, ENSG00000249740, NDUFS3, MIR3199-2, NECTIN1, CHTF8, PEX5L, AC012368.1, CSKMT, AL359710.1, SLC37A4,
SELENOK, MIR2113HG, SLC35E1, ENSG00000196741, NR2F1-AS1, TMEM101, LINC01944, MIR4316, RNPS1, MORN5, RBM4, CATSPER1, ADAP1, ELMO1, ENSG00000229282, MEIS2, PPP1R15B, ENSG00000260778, ENSG00000223398, RNU6-993P, AP000894.4, TRAM1L1, ACYP2, POU2F2, AC068831.6,
BBS1, ZNF571, ZFAT, COX14, CWC25, OTUD7A, RBM15, HECTD2, MINCR, GLUL, RAPGEF2, PARP3, ENSG00000177418, NAGK, ENSG00000225762, ENSG00000262691, PEX10, HNRNPR, AC008406.2, ENSG00000241464, PTOV1, SULT1A1, SKA3, HOXA10-HOXA9, TMCC2,
EXOSC8, SLC25A14, CAMK2D, LTAP1, MTRF1, SEPTIN9, FBXL19, PSMD5, RBBP4, LOC105372480, NIPAL3, ITPR1, TMEM33, MFNG, CDC123, MED17, MREG, DUSP8, NOP16, TMEM243, PGRMC2, FOLR1, BLOC1S5-TXNDC5, RPL23, PRKAB1,
NIBAN1, CNBP, JADE2, NUPR1, GNPTG, CAST, EBPL, ALG6, SEMA3B, AC006581.2, FTL, SEC14L2, CARF, CHN2, APOBEC3G, CRYAB, PXMP4, UNC50, BGLAP, CNOT6, MICOS10-DT, HDHD5-AS1, PDE4D-AS1, FADS2, SGPP1,
NSFL1C, ZNF678, CCT6B, PDE4A, NCOA3, LRATD2, RPL7, POGLUT3, COMT, KCTD15, DUSP2, TIGAR, MRPL35, PRR3, TIAM2, TMEM128, MYO7B, LIMA1, ENSG00000254678, FAM184A, PATL1, RNF24, ENSG00000260101, KHDC4, VDAC3,
EXOC3, RBPJ, AL353771.1, SOD1, ELMO3, DDR1, MUC12-AS1, PMEPA1, ZZEF1, TRAF3IP2-AS1, ELMOD2, LINC02029, RSBN1, CHMP4A, ENSG00000259867, ENSG00000177822, NDUFA8, TNFSF9, ENSG00000253720, BCL2L11, XCR1, TMT1A, WDR64, DEPDC5, MTFR2,
AC130371.1, TRIDDENT, LOC124904522, ENSG00000260404, PAXBP1, ARHGEF1, LOC122526780, FAM110C, NUP93-DT, AKIRIN1, LRRIQ1, RNF185, AFP, HGFAC, ENSG00000259350, DENND6A, PEX19, DISC1, NUDT5, ZSCAN32, AL356441.1, ENSG00000171570, STC2, AC009309.1, AL160271.2,
ENSG00000261427, BX539320.1, LINC01648, LBHD1, HIBADH, TMEM45A, AC010654.1, TMEM120A, CLPTM1, COPG2, GPRASP3, MYCL, TUBGCP3, VLDLR-AS1, AC005387.2, CYP2E1, ENSG00000120709, EEF1G, SH2D2A, P3H2, ELK4, ERLIN2, AKIRIN2, ENSG00000230910, AC010997.5,
MKS1, AL109945.1, TUT7, ENSG00000258982, CGN, ENSG00000224367, C8orf44, BCYRN1, FOCAD, ADCK1, LENG8-AS1, LGR5, RGMB, LINC01471, ENSG00000279806, GPR20, GSTA3, LINC01508, AC130456.1, ENSG00000237436, MCCD1, TRIM66, SAMTOR, SNAPC3, ORC3,
EPHB3, PLAU, SPAG7, SKA1, AC244453.2, SLC35E4, CTTNBP2NL, FERRY3, ENSG00000255139, SNX2, LYPD6, DUX4L17, UBXN6, RNU6-1309P, CXXC4-AS1, EIF3E, ENSG00000254762, LINC01978, NGLY1, PIK3R4, HMGB3P22, KIAA1143, ZFAND3-DT, LOC100128059, HNRNPLL,
LOC100996660, ENSG00000235354, GDAP2, CCDC121, CCK, USP3, ALCAM, LACTB2, NGEF, ENSG00000272662, PSMD6, MGMT, SNHG7, ARPC5, POLR2J, CRIPT, LRWD1, RNU11, SHLD1, C19orf53, CEP89, EEF1AKMT3, UNC45A, ENSG00000270177, FRMD6,
MBIP, OCLN, MEN1, SCAND3, H4C11, SCARNA20, PLXNB2, TMEM164, TDRD7, MIB2, PTK2B, RPPH1, VWA8, SNRNP25, AC112219.2, ENSG00000120341, MRPL20, PKDCC, RPS15P2, GCLM, NUAK2, AC117394.2, NCBP2AS2, ENSG00000253582, CCDC85C,
MOXD1, GINS4, ETFBKMT, GALNT2, LXN, RAB35, IRF2BPL, GNAL, AC091057.4, HNMT, KCNJ4, ZBTB25, SPINK4, HHAT, ENSG00000246334, MALAT1, DUT-AS1, SLC27A5, WASF1, ENSG00000268643, PKD1, NCAPD2, GOT1-DT, ENSG00000255050, NMNAT1,
AMN1, VPS26A, CXXC1, MIR4492, ADAMTSL5, SCARNA17, USP25, PEF1, IL19, UNC5B, A2ML1, KCMF1, KLF10, NEAT1, AC134043.2, RPSA, AC027449.1, SLC38A1, ENSG00000267001, ODAD3, BCL2L1, PRPF18, ZNF271P, RNF121, ENSG00000279539,
CAPN13, AC073316.1, FGF19, GRHL3, ENSG00000258665, CDK17, NDUFB10, CCNT2, TRBV13, TMED7-TICAM2, COQ5, TRIM46, SAMD4A, EPB41L4B, HMGN2, LOC124900256, TTC8, MDGA1, RSAD1, EME1, DNAJB4, DNAAF1, SRSF4, RBPMS-AS1, ZNF460-AS1,
ENSG00000257221, ENSG00000224043, AC099343.2, HERC4, AP003419.3, ENSG00000260519, AKT2, RAD54B, CXCL12, PLEKHA8P1, RAD21, PLXNA2, CCDC71L, TAC4, PLK1, ZFP36, ITPRIPL2, ADAT3, SMIM29, RBM8A, TGFB2, CPSF2, SNAPC5, PPIL3, UBE2D2,
TSLIG2, MRPL33, S100A16, SEC14L1, RNU5F-1, ACVR2B-AS1, LINC02609, FKTN-AS1, ANKRD13A, CCNG1, EPHA2, SCAF11, PPARD, TARBP2, ENSG00000256861, ZNF514, CREB3L1, DAG1, CYTIP, CCNB1, CD320, ENSG00000225506, SERTAD1, ARHGAP22, NUP155,
KLHL8, CLTB, ENSG00000265916, MED11, ATF6-DT, SNORD55, MPHOSPH10P1, HSPB3, NSRP1, ENSG00000267764, CA9, TRIP6, MAZ, WASF2, CDC45, KCNH1, SLC25A32, ZSCAN31, SPC25, AHCY, PPP1R14B-AS1, THG1L, TGFB3, ARIH1, TRIM13,
UBOX5, LINC00707, ACOT2, CRBN, ENSG00000280671, CLDND1-AS1, MT2A, DCAKD, ZBED8, LINC01399, MTFR1L, MIR4500HG, ENSG00000272692, HSPB2, ENSG00000224467, ZFYVE19, HOXC5, MAP1LC3A, AC027307.1, ZNF32, ARHGEF9, LYRM2, ENO1P1, THEM4, MYL5,
PRIM1, DCTPP1, RASL11B, INTS6-AS1, EHMT2, ENSG00000264488, SEC22C, SIRT3, ARFRP1, CCT8, DOK6, PGM5P2, AC100791.1, SIKE1, ASIC4, VPS33A, INAVA, KIAA2013, OSGEP, CTDSP2, LNX1-AS2, SH2B3, SYT7, HM13-IT1, ACTG1,
DPP4, CACNA2D1, FAM53A, TMEM109, AL118558.3, RIOK3, THAP9, KIAA0319L, PMPCB, ABI3, DYNLL2, LMF2, LSM14A, LYSMD4, TBL1X, CFAP57, AC093904.1, SORBS2, CNTN1, ZNF24, LOC105370103, RRP12, PHKA2, ACTA2-AS1, APBB1,
MANBA, ILF3-DT, FAM86HP, S1PR5, RAP2C-AS1, PYROXD2, FAM25EP, TRPS1, IDH3B, ENSG00000267022, GHR, ADCY6-DT, DTNA, AMOTL2, ENSG00000203804, ENSG00000261514, ABCC10, NRG2, ZFAND4, PITPNA, TPRA1, PTPN9, CBL, SNX21, GREB1L,
ASPH, MIR183, MVP, SERPINH1, ST3GAL3, ENSG00000261431, RHOA, HOOK1, MPP3, ENSG00000272162, PREX1, ASB7, TGIF2-RAB5IF, DYNC2I1, USP47, MIR6745, RN7SL521P, PIN4, ENSG00000258017, TMEM171, SANBR, IPO4, TBL3, ZNF687, CFP,
LOC124906712, RDH11, TNFRSF8, NPRL3, RND3, MIR4470, POLR2K, ABLIM3, IQUB, SPAG17, SYNJ2BP, FOXP2, ENSG00000245385, CTBP2, LINC01876, TM2D3, RPS20, ECE2, SLFN13, TLE1-DT, PRKCH, RBM38, BBLN, NR3C1, UAP1,
TTC27, PFKL, TMEM51, LCMT1-AS1, ENSG00000272741, SDAD1, FKBP15, DANCR, USP2-AS1, MGST2, MRPS31P5, MRPS18B, PPP3CB-AS1, IL17RB, ENSG00000282975, CCM2, H2AZ2-DT, AC105935.1, ZC3H15, WDR43, CAPN1, ENSG00000140650, ACSL4, ENSG00000260156, DOCK6,
PGAM1, ENSG00000279660, UBXN7, AP000757.2, ZNF490, ATP7B, ENSG00000251131, FXR2, RPS27P30, LAMB2, GTF2H2C, CSNK1G3, ENSG00000260493, VPS52, IQCN, SMOC1, PRELID3A, SWT1, FLRT2, FBXL5, CALCOCO2, PNPT1, ENSG00000274269, KRT89P, ENSG00000258728,
FKBP4, RNU6-682P, LSM4, ENSG00000262633, AC104695.4, TJP2, CHURC1, TMEM250, E2F1, ILRUN, TGILR, SKIC3, MCF2L2, UBASH3B, AC139887.1, RPS7, LTN1, SNORD26, BCDIN3D, STYX, H2AC21, BAIAP2L1, AC254633.1, PCSK5, TNFAIP1,
TMEM63A, COMMD3-BMI1, AC063919.1, H4C1, RGL1, CYP2B7P, SPMAP2, RASAL1, BIRC7, CCDC74A, KCTD3, KYAT3, CDC73, TARS2, SVIL, EVA1A, BTF3L4, EEF2, RPL14, BCAR3, GEMIN6, SLC2A1-DT, LPIN3, STKLD1, CCDC12,
ENSG00000280158, KCNH3, OSBP2, LRP4, PLCXD2, ENSG00000229582, GNG8, GYS1, ZNF516, DDX60L, TMEM229B, DNAH7, LOC124900217, SLC22A23, HLA-E, IKZF4, ENSG00000213888, UBE2Z, AC239800.2, BROX, SMAD5, PQBP1, H3C11, LOC105371240, DTX3L,
LRRC1, SIX2, DECR2, IFI16, INO80B-WBP1, INKA1, ENDOV, WDR48, ENSG00000200304, KMT2E, BLTP2, NAA38, PPIF, ATP1A1, FAH, BRD3OS, KHDRBS3, RPL9, PLAUR, AC116025.2, Z94721.1, HSD52, TMEM223, PPT1, GAL3ST3,
RPS18, BBS4, RXRG, TM9SF1, PRDM1, RN7SKP241, FUT5, PTPN6, FBXL14, SH3BP2, AL358072.1, DUSP23, ENSG00000255198, ENSG00000253535, SH3BGR, ENSG00000228791, LOC124900275, ENSG00000268870, NCAM1, PTK7, LOC124904669, LSR, ZNF8, PTPRU, DPH6-DT,
DNAJB12, HSDL2, CHPF2, ATF6B, LINC02274, CSRP1-AS1, KRT32, ENSG00000245910, DENND1A, SFRP5, CNTROB, AC096920.1, SPATA17, IMPDH2, ENSG00000267598, TTLL1, MTUS2, MAFB, ENSG00000250622, SNRPB, ENSG00000259943, NUDT19, TRAPPC4, AP005131.2, ENSG00000267321,
LINC00629, ZNF608, CSMD1, ATF1, ZNRF2, STOM, CCS, RNU6-2, DECR1, HOXC-AS1, RAB5IF, NEURL2, RRP1, RIDA, HM13, GLT8D2, LHFPL2, LOC127814295, SMAD7, TFPT, PAIP1, TXNL4A, TAGLN2, ACAT2, RAI2,
SNORD58B, THBS1, HEY2-AS1, GPC2, ZNF784, ENSG00000260173, METTL16, RANBP1, IL17RE, SOX9-AS1, KRABD2, ETV6, SNORD101, LDAH, ANKS1B, IQCH-AS1, ENSG00000228175, ENSG00000273432, RNA5SP215, REST, TMF1, COPS7A, FAU, STK32A, SIDT2,
ENSG00000196096, RPL4, LOC124901619, CNTN2, TNIP1, AC068418.1, GAB2, MED13, G3BP1, ZNF444, ATF7, DDIT4, YIPF2, NEDD4L, ELANE, ZFPL1, WDPCP, KIF2C, RTN1, GAP43, RN7SL672P, SCN8A, UBAP2, FAR2-AS1, NKX2-1,
ENSG00000273331, DMC1, MSANTD4, XPNPEP3, MAP3K10, BPGM, LOXL3, FBXL12, SDHAF1, UTP23, ENSG00000249069, PHF10, AC018730.1, ATG5, TMEM186, LCMT2, GALNT12, LCDR, S100A11, ENSG00000279809, SLC7A10, TRAF7, ZBTB40, PRTFDC1, UTRN,
ENSG00000271853, TSPEAR-AS1, ENSG00000259827, KIF18B, B3GNT3, EXD1, RORC, SEC23A-AS1, CERT1, UNC119B, RAET1E, HAPSTR1, AC009133.4, TIMM10, PRRT3-AS1, PLXDC2, ENSG00000254333, FIBP, BTBD19, LINC02851, CNBD1, PALD1, DPP9, UBA3, MIR4515,
GTSF1, TTC23, MCM4, H2AC10P, MIR3180-5, MPV17L2, ITGAM, MTARC1, GPANK1, STAC2, GBA1, ENSG00000260657, MIR3196, SMARCD3, ACTR3, ATRN, RNU6-821P, ACADL, TMEM263-DT, RABEP2, UBQLN2, CYRIB, UTP6, EMX1, SLC8B1,
DPH7, N4BP3, GABARAPL1, DYNC2LI1, ULBP2, ORC4, ANGPT1, LINC02912, TMEM116, LRRC8D, MRPL22, TRIM6-TRIM34, RRS1, CKAP2-DT, PFKFB3, R3HDM2, DNAJC19, AQP4-AS1, PAFAH1B1, EXTL2, RSRC2, ENSG00000223725, HMGXB4, EXOC3L1, PTGES3L,
CLOCK, PAWR, AC012366.1, ADGB-DT, EXOC7, CERS6, ENSG00000256030, ACOT7, ZMYND19, TRAPPC14, AC022154.1, MT-TY, LINC03014, ZNF721, HEATR1, ROM1, GSDMA, FBXW11, ULBP1, LINC01431, RPS4XP16, STAB2, AC127002.2, ENSG00000256083, FCHSD2,
MGP, AL162497.1, ADAM15, THOC6, H2AC6, RUSF1-DT, CRISPLD2, TTC14, FAM86B1, MAP4K4, MRPL53, SH3RF1, SNHG19, ENSG00000259088, PNRC2, APRT, TNRC6B, CHIC2, LINC01152, USP31, VASH1, LNPEP, PODNL1, ARHGEF2, ENY2,
DBF4, SLC2A4RG, IQGAP2, VILL, NCOA4, MTMR4, YWHAZ, KRT7-AS, GRIK3, COX8CP1, CCDC178, BTK, APOBEC3F, OBSL1, SPMIP8, AGPAT1, FUZ, CNDP2, OAZ2, CENPN, ENSG00000232298, MMEL1, E2F4, SLC25A16, ENSG00000279584,
EPHA3, UNC119, LOC124904890, LYPLAL1, ACSM1, RPL34, SYT1, DDX24, CHMP6, AC018558.2, CDK6-AS1, AP000553.3, RUFY1, ZNF510, FBXL17, ENSG00000259843, TRGV5P, WASHC4, LAMC2, ENSG00000260572, ZMYM5, EVPL, SLC26A2, C18orf32, EAF1,
ZNF140, ILRUN-AS1, TMSB4X, EFTUD2, NIBAN2, BSDC1, FKBP8, LOC100129434, TMEM127, ENSG00000261423, HIVEP2, ZFP1, SRRM2-AS1, DPYSL2, ALS2, SOX5, AC138466.1, COQ7-DT, DUSP13B, GSTO1, SYNE1, LEF1, GPX5, LNCOC1, OGFOD1,
OLIG1, PRCC, REPIN1, ADGRF1, AC118553.1, BCRP2, BX284668.6, IKZF2, PCK2, TOR1A, HASPIN, DNAJC30, EGOT, ATP2A1-AS1, PDAP1, MIR1284, RNF13, TSNAX-DISC1, RN7SL2, S1PR4, YES1, TCAIM, C2orf92, ENSG00000244668, SCN5A,
STX16-NPEPL1, TTC3, LINC02643, SETD2, CMTM3, INPP5K, ENSG00000224110, KDR, ENSG00000198948, RAP2C, FNBP1, ENTPD3-AS1, SLC30A1, GINS2, C1orf94, PPP2R5C, PPP2R2A, LARP7, ENSG00000280417, PPP1R13L, CARM1, ENSG00000260352, SLC5A2, LINC01962, AL137802.2,
PARD6A, RNU5B-1, MZT2B, B3GLCT, BATF2, ENSG00000226912, HLTF, MPDU1-AS1, HIGD2B, FMO1, SUN1, TMEM74, EMC1, RSPH14, SFMBT2, ARL14EP, CAPZA1, ENSG00000254067, MED15, NUDT9, NOP58, ZNF225-AS1, SNHG29, TFAP2C, AC245014.3,
ENSG00000260608, PRANCR, AC069213.1, SETD3, IGSF9, RBMS3, HMOX2, PTPDC1, ERGIC3, GXYLT2, GID8, LINC00706, DMTF1, TRIOBP, COQ10B, ISOC1, METTL8, DEMA1, LINC01409, TLCD5, RAB26, TMEM259, ACTR1A, ZBTB38, AGPS,
PELP1-DT, CDCA5, ENSG00000258101, CEACAM7, ZNF318, BLOC1S5, TBCD, FAM229B, ENSG00000245281, ZNF41, VMA22, BLTP1, KDM2A, HYOU1, TBCCD1, STX4, TSPAN9, YTHDC2, LOC101928401, BRME1, PGBD5, AC022884.1, HIP1R, ELAVL2, CDH10,
COL4A6, DCTN1, ENSG00000197099, ENSG00000260342, FZD4-DT, LRP12, LOC124900536, AIFM1, ZNF599, ENSG00000226977, EFCC1, AL034548.1, COBLL1, NSD1, NAT1, AC139530.1, PCDHB15, PLPP6, ZFYVE27, ENSG00000253266, NPDC1, KPNB1, MIR152, ASNS, AOX1,
P3H3, RXFP4, BIVM, PIK3C2B, HES7, RPL26, CPSF4L, MIR4428, SLC35G1, PPP4R2, AL390294.1, GALNT11, CCND1, CTNNAL1, ARL13B, AFF4, UQCC3, ENSG00000273472, DAB1, HAR1B, AC012358.3, CUL3, NDUFA6-DT, LINC03050, ELFN1-AS1,
DGKZ, DNAJC12, ZNF518A, SLC16A2, AC008686.1, GPATCH2, ENSG00000004866, GLI3, CLNS1A, UBE2L3, RNASE4, DNALI1, CASK, AZIN2, PRRG2, NOB1, DIDO1, GEMIN7, ECI2-DT, KDELR1, MAP3K8, ENSG00000231409, MTMR10, GABRG3, AC022164.1,
FBRS, TARBP1, AC004466.2, ENSG00000280161, ITPRID2, ZNF25, BARX2, GLI2, ENSG00000279708, ENSG00000259609, COPB1, SOCS2, GEMIN4, SFPQ, PTPN14, SLC19A2, ANO8, DIS3L2, NKAPP1, SLC7A7, SIN3B, TUBB, RNA5S12, PTGR1, MZT2A,
CISD1, EIF4E3, NTNG1, GUSB, TOMM22, KLHL5, UQCRH, OSGIN1, PDCD6, RNF8, TMEM14C, ADHFE1, HLA-A, MAP4K3-DT, LINC01121, RWDD2B, AC099508.1, CRACDL, TMTC2, TBC1D5, AP1S1, AC099554.1, CPSF3, GPAA1, SMG1,
ENSG00000236908, ENSG00000213026, SV2B, C8G, PIP4P2, AXDND1, ENSG00000253669, PACRG, EMC7, ARRDC3, SLC30A5, CXXC5, KDM7A, RNASEH1-DT, DUSP6, METTL25, CCNI, MPHOSPH9, PCM1, COL9A2, TGFBR3, RNF38, RAD52, SIL1, ADAM17,
ENSG00000267144, BMP2K, NDUFA11, LOC100652758, ABHD18, NDUFAB1, SLC66A1, PXN-AS1, AC074032.1, FOXO3, GRB7, CRYZL1, CD19, ZNF691, LOC124909376, NFYC, AC233992.1, TRNT1, CELF3, ADK, C1orf35, MRPL48, FASTKD2, ARMH3, IDH1-AS1,
HOXC6, SPEF1, ZZZ3, ZNF467, DLX3, ZNF285, SP7, ALG9, PIK3CB, PPA1, CRNKL1, ENSG00000276087, HDDC2, PTDSS2, TTL, ENSG00000124593, ENSG00000280129, WDR13, ENSG00000263370, CRAMP1, RBMXL1, ENSG00000267658, ZNF18, DCAF6, ENSG00000237879,
SYTL1, NCF4, TIMM10B, PICALM, AP3S2, HM13-AS1, ASNSD1, CHD8, PRR15L, B3GNT8, LMO4, DYRK1A, RAP1GAP2, PMS2, ENSG00000260742, DNAJC17, UBQLN1-AS1, AC016773.1, RPS10, CCNJL, UBAC2, NFKBID, LRRC10B, NPHP3-ACAD11, C12orf42,
CHRM1, SRRM2, ABCA4, FGF21, TBC1D9, C15orf40, MIS18A, TADA1, PSMD13, CBX3P2, TRIM22, NRARP, CEP63, AL353803.4, BCL6B, ZNF112, SNORD32A, COMMD3, RASAL2, CALM1, AC025287.2, ANKS1A, B4GALT3, ENSG00000063587, CIMAP3,
ZNF557, MBD5, USP3-AS1, CYB5R3, CLTC, PIGL, COIL, ZNF821, KEAP1, ATP2B4, KIAA1217, WEE2-AS1, CEP19, GSE1, LARGE1, AFAP1L1, JAK1, VEGFA, NPC1, RPL35A, AC010223.1, ENTPD2, LINC00857, ZNF670, ENTPD1-AS1,
DKFZP434A062, AC010319.3, SUPT3H, ZNF398, UBE2Q2P1, CDKL3, BCORL1, CBR3-AS1, RUNX1T1, COP1, NELL2, CCDC196, MYO1B-AS1, PTPA, CYB5B, HGSNAT, ENSG00000258569, PARAIL, PPFIBP2, TAF8, CSTPP1, ZNF697, PSRC1, ENSG00000267322, AGAP2,
LINC02774, EIF2B5, INTS7, TRAPPC13, FAM13A, ADAT1, SYT14, PFDN1, DCAF7, SERINC4, AL157904.1, TOMM40L, RC3H1-DT, AP000347.2, NFXL1, FER1L6-AS1, VPS26B, ZBTB3, ST3GAL4, TNIK, SF3A1, ENSG00000266149, HERC5, GREB1L-DT, CCDC92,
PPP1R14C, SLC16A1, ENSG00000254860, VIRMA-DT, ENSG00000176222, MIR4510, LRRC75B, GABBR1, ENSG00000249249, ENSG00000225727, AC103702.1, TPK1, KDM6B, ENSG00000255054, RAB11A, LINC00229, PRKD3, ABHD14B, ZNF263, SCUBE1-AS1, ZNF561, TRMT11, KGD4, CREB5, IGHV1-3,
DACH1, KLHDC8A, PSMC3, ZFYVE1, AL513320.1, ENSG00000228274, MYCBP2, RNASE11, MAP3K11, IL5, PDE7B-AS1, POC1A, AGBL5-AS1, OLIG2, EPS15, EXOSC3, COPS3, HOXB7, SDE2, GFI1, KICS2, EPCAM, ENSG00000259115, SOX6, ENSG00000180385,
MRI1, OPA1, ZNF70, AQP6, MAMDC2-AS1, WNT5A, MT-TW, SMG9, UPF2, ENSG00000232480, ANGEL2, AC007881.3, DPP3, ENSG00000259316, RNF207, TAB2, SLC9B1, COL4A2-AS1, SH3BP5L, RALB, CHCHD10, FXN, B3GNT4, FGFR2, SYN3,
LOC102723896, MIDN, ALG10B, ENSG00000271680, GAN, RTL10, ZFHX2, ENSG00000267634, TBC1D2, CYB5A, NOVA1, ENSG00000270926, LINC01227, MAST1, AC034102.6, ZDHHC5, THOP1, PRDM4, IL24, ENSG00000273155, ARNT2-AS3, FAM114A1, SRR, FNDC7, ACSF2,
SUMO2, ENSG00000248503, AGO3, C6orf52, MIR219A2HG, SF3B4, CLPX, RN7SL832P, PRAME, CIBAR2, LINC02958, NR2F6, N4BP2L2, RNF145, TSNAX-DT, BRMS1L, IFT80, AL161640.1, SHB, LAMB3, AC011445.2, HNRNPAB, BANF1, EEF1B2, AC004817.3

Factor: ZBTB17 (zinc finger and BTB domain containing 17)
